# reduced NMDA-mediated synaptic currents

Organism: Mus musculus
Source: Mouse Genome Informatics, Mammalian Phenotype annotations of single-gene genotypes

reduction in the measured amplitude, current density or duration of response to stimulation of NMDA receptors

Genes whose perturbation gives this phenotype (8):
- Dapk1 (death associated protein kinase 1): Dapk1<Gt(IST12766D5)Tigm>/Dapk1<Gt(IST12766D5)Tigm> PMID:20141836
- Fabp7 (fatty acid binding protein 7, brain): Fabp7<tm1Owad>/Fabp7<tm1Owad> PMID:16882015
- Fosb (Fos B proto-oncogene, AP-1 transcription factor subunit): Fosb<tm1Meg>/Fosb<tm1Meg> PMID:9712664
- Grin2a (glutamate receptor, ionotropic, NMDA2A (epsilon 1)): Grin2a<tm1Mim>/Grin2a<tm1Mim> PMID:7816096; Grin2a<tm1.1Tnkw>/Grin2a<tm1.1Tnkw> PMID:19834457
- Kif17 (kinesin family member 17): Kif17<tm1Noh>/Kif17<tm1Noh> PMID:21521616
- Kif3b (kinesin family member 3B): Kif3b<tm1Noh>/Kif3b<+> PMID:31746486
- Sardh (sarcosine dehydrogenase): Sardh<em1Tzq>/Sardh<em1Tzq> PMID:31815201
- Shank3 (SH3 and multiple ankyrin repeat domains 3): Shank3<tm1.1Pfw>/Shank3<+>; Shank3<tm3.1Gfng>/Shank3<tm3.1Gfng> PMID:26687841; Shank3<tm4.1Gfng>/Shank3<tm4.1Gfng> PMID:26687841

Identifier: MP:0001902
Synonyms: reduced NMDA -mediated synaptic currents: CA1 region
Parent terms: is a abnormal NMDA-mediated synaptic currents
